Organism: Homo sapiens
Source: DoRothEA
Confidence scale: A (highest, curated) to E (lowest, predicted from motifs or co-expression)

Confidence A, negative mode of regulation (1):
CDKN1A

Confidence A, positive mode of regulation (14):
- ESR1 (estrogen receptor 1)
- CRABP2 (cellular retinoic acid binding protein 2)
- CSTA (cystatin A)
- FOXC1 (forkhead box C1)
- MYC (MYC proto-oncogene, bHLH transcription factor)
- GREB1 (growth regulating estrogen receptor binding 1)
- TFF1 (trefoil factor 1)
- ERBB2 (erb-b2 receptor tyrosine kinase 2)
- FOXA1 (forkhead box A1)
- RET (ret proto-oncogene)
- ECM1 (extracellular matrix protein 1)
- MMP2 (matrix metallopeptidase 2)
- SULT1E1 (sulfotransferase family 1E member 1)
- FREM2 (FRAS1 related extracellular matrix 2)

Transcription factor: TFAP2C (transcription factor AP-2 gamma)
